BCYRN1
Homo sapiens, miEAA, NPInter mature

microRNAs (179):
hsa-miR-548as-3p, hsa-miR-511-5p, hsa-miR-6165, hsa-miR-29b-1-5p, hsa-miR-4793-3p, hsa-miR-299-3p, hsa-miR-5585-3p, hsa-miR-6133, hsa-miR-4701-3p, hsa-miR-2861, hsa-miR-4712-5p, hsa-miR-3180-3p, hsa-miR-4649-3p, hsa-miR-136-3p, hsa-miR-485-3p, hsa-miR-616-3p, hsa-miR-4537, hsa-miR-1255a, hsa-miR-4510, hsa-miR-20b-3p, hsa-miR-6510-5p, hsa-miR-4673, hsa-miR-1224-3p, hsa-miR-23a-3p, hsa-miR-6884-5p,
hsa-miR-577, hsa-miR-452-3p, hsa-miR-6089, hsa-miR-4710, hsa-miR-378a-5p, hsa-miR-4507, hsa-miR-5582-3p, hsa-miR-1233-5p, hsa-miR-1306-3p, hsa-miR-297, hsa-miR-5001-3p, hsa-miR-3622b-3p, hsa-miR-27b-3p, hsa-miR-103a-2-5p, hsa-miR-143-3p, hsa-miR-1268a, hsa-miR-3198, hsa-miR-450b-3p, hsa-miR-4446-3p, hsa-miR-574-3p, hsa-miR-513a-3p, hsa-miR-4290, hsa-miR-1914-3p, hsa-miR-1323, hsa-miR-146a-3p,
hsa-miR-1271-3p, hsa-miR-4656, hsa-miR-3944-3p, hsa-miR-367-3p, hsa-miR-1304-3p, hsa-miR-1268b, hsa-miR-4645-5p, hsa-miR-942-5p, hsa-miR-3622a-3p, hsa-miR-519e-3p, hsa-miR-3200-5p, hsa-miR-6514-3p, hsa-miR-29a-5p, hsa-miR-4761-3p, hsa-miR-1293, hsa-miR-106b-3p, hsa-miR-363-5p, hsa-miR-204-3p, hsa-miR-4671-3p, hsa-miR-524-5p, hsa-miR-758-3p, hsa-miR-320b, hsa-miR-500b-5p, hsa-miR-1234-3p, hsa-miR-3664-3p,
hsa-miR-4700-3p, hsa-miR-4739, hsa-miR-1285-5p, hsa-miR-6503-3p, hsa-miR-2054, hsa-miR-3152-3p, hsa-miR-4430, hsa-miR-4438, hsa-miR-635, hsa-miR-3159, hsa-miR-432-5p, hsa-miR-3940-5p, hsa-miR-4758-3p, hsa-miR-23b-3p, hsa-miR-4751, hsa-miR-3127-3p, hsa-miR-665, hsa-miR-342-3p, hsa-miR-1266-5p, hsa-miR-4538, hsa-miR-4515, hsa-miR-4298, hsa-miR-520a-5p, hsa-miR-4711-3p, hsa-miR-4753-3p,
hsa-miR-371a-3p, hsa-miR-4679, hsa-miR-2682-3p, hsa-miR-664a-3p, hsa-miR-551b-5p, hsa-miR-4769-3p, hsa-miR-130b-3p, hsa-miR-4756-3p, hsa-miR-5684, hsa-miR-423-5p, hsa-miR-608, hsa-miR-5004-3p, hsa-miR-550b-2-5p, hsa-miR-1277-5p, hsa-miR-3692-3p, hsa-miR-34b-3p, hsa-miR-300, hsa-miR-4667-3p, hsa-miR-212-5p, hsa-miR-3122, hsa-miR-1273c, hsa-miR-331-3p, hsa-miR-346, hsa-miR-4696, hsa-miR-5193,
hsa-miR-6134, hsa-miR-23c, hsa-miR-335-3p, hsa-miR-3929, hsa-miR-1245b-5p, hsa-miR-1226-3p, hsa-miR-4722-3p, hsa-miR-3606-3p, hsa-miR-141-3p, hsa-miR-548ah-3p, hsa-miR-4512, hsa-miR-106a-3p, hsa-miR-615-3p, hsa-miR-1288-3p, hsa-miR-4501, hsa-miR-3689c, hsa-miR-381-3p, hsa-miR-22-3p, hsa-miR-515-3p, hsa-miR-3135b, hsa-miR-6127, hsa-miR-3126-5p, hsa-miR-93-3p, hsa-miR-513c-3p, hsa-miR-3135a,
hsa-miR-3689a-3p, hsa-miR-26a-2-3p, hsa-miR-502-5p, hsa-miR-3187-5p, hsa-miR-3689b-3p, hsa-miR-937-3p, hsa-miR-544b, hsa-miR-4768-3p, hsa-miR-4524a-3p, hsa-miR-541-3p, hsa-miR-4452, hsa-miR-3714, hsa-miR-4687-3p, hsa-miR-5683, hsa-miR-4668-3p, hsa-miR-3145-3p, hsa-miR-3142, hsa-miR-197-3p, hsa-miR-30b-3p, hsa-miR-3915, hsa-miR-3150b-5p, hsa-miR-373-3p, hsa-miR-218-1-3p, hsa-miR-92a-1-5p, hsa-miR-4775,
hsa-miR-1228-3p, hsa-miR-31-5p, hsa-miR-450a-1-3p, hsa-miR-3613-3p
